# competitive fitness: increased (part 8 of 11)

Organism: Saccharomyces cerevisiae S288C
Source: Saccharomyces Genome Database phenotype annotations

The ability of a mutant strain to grow or survive under conditions of direct competition with wild type or other mutants.

Genes whose perturbation gives this phenotype, continued:
- HSU1 (cystathionine gamma-synthase): null, competitive growth, minimal medium, Relative fitness score: 1.007 PMID:18622397
- UFO1: null, homozygous diploid, competitive growth, synthetic complete medium (SC) PMID:23103169
- YPR076W: null, competitive growth, minimal medium, Relative fitness score: 1.006 PMID:18622397
- VTA1: null, homozygous diploid, competitive growth, rich medium (YPD) w/6% ethanol (ETH) PMID:23103169
- SLX4: null, competitive growth, minimal medium, Relative fitness score: 1.004 PMID:18622397
- RBG2: null, competitive growth, minimal medium, Relative fitness score: 1.018 PMID:18622397
- TAD3: reduction of function, competitive growth, minimal medium, Relative fitness score: 1.003 PMID:18622397
- PMA2: null, homozygous diploid, competitive growth, glycerol medium (YPG) PMID:23103169
- SEO1: null, competitive growth, minimal medium, Relative fitness score: 1.026 PMID:18622397; null, homozygous diploid, competitive growth, glycerol medium (YPG) PMID:23103169; null, homozygous diploid, competitive growth, synthetic complete medium (SC) PMID:23103169
- GRX2: null, competitive growth, minimal medium, Relative fitness score: 1.002 PMID:18622397
- PEX10: null, homozygous diploid, competitive growth, synthetic complete medium (SC) PMID:23103169; null, homozygous diploid, competitive growth, conditions that mimic Phase I of a batch fermentation (equiv PMID:24040173
- YER066C-A: null, competitive growth, minimal medium, Relative fitness score: 1.001 PMID:18622397
- PHR1: null, competitive growth, minimal medium, Relative fitness score: 1.004 PMID:18622397
- TRS23: reduction of function, competitive growth, minimal medium, Relative fitness score: 1.002 PMID:18622397
- MAE1 (malate dehydrogenase (oxaloacetate-decarboxylating)): null, competitive growth, minimal medium, Relative fitness score: 1.003 PMID:18622397
- YDL124W: null, competitive growth, minimal medium, Relative fitness score: 1.005 PMID:18622397
- STE24: null, competitive growth, minimal medium, Relative fitness score: 1.035 PMID:18622397; null, homozygous diploid, competitive growth, glycerol medium (YPG) PMID:23103169; null, homozygous diploid, competitive growth, rich medium (YPD) w/6% ethanol (ETH) PMID:23103169; 1 more
- ATR2: null, competitive growth, minimal medium, Relative fitness score: 1.001 PMID:18622397
- YJL043W: null, competitive growth, minimal medium, Relative fitness score: 1.003 PMID:18622397
- YIL032C: null, homozygous diploid, competitive growth, glycerol medium (YPG) PMID:23103169; null, homozygous diploid, competitive growth, rich medium (YPD) w/6% ethanol (ETH) PMID:23103169
- YBR113W: null, homozygous diploid, competitive growth, synthetic oak exudate medium (OAK) PMID:23103169
- YBL055C: null, competitive growth, minimal medium, Relative fitness score: 1.001 PMID:18622397
- UBC13: null, competitive growth, minimal medium, Relative fitness score: 1.007 PMID:18622397; null, homozygous diploid, competitive growth, conditions that mimic Phase I of a batch fermentation (equiv PMID:24040173; null, homozygous diploid, competitive growth, conditions that mimic Phase II of a batch fermentation (equi PMID:24040173
- APN2: null, homozygous diploid, competitive growth, rich medium (YPD) w/6% ethanol (ETH) PMID:23103169
- ADE16: null, competitive growth, minimal medium, Relative fitness score: 1.013 PMID:18622397
- YMR135W-A: null, competitive growth, minimal medium, Relative fitness score: 1.013 PMID:18622397
- LYS21 (homocitrate synthase LYS21): null, homozygous diploid, competitive growth, glycerol medium (YPG) PMID:23103169
- YPR146C: null, competitive growth, minimal medium, Relative fitness score: 1.03 PMID:18622397; null, homozygous diploid, competitive growth, rich medium (YPD) w/6% ethanol (ETH) PMID:23103169
- PKP2: null, homozygous diploid, competitive growth, glycerol medium (YPG) PMID:23103169
- PRK1: null, homozygous diploid, competitive growth, glycerol medium (YPG) PMID:23103169; null, homozygous diploid, competitive growth, rich medium (YPD) w/6% ethanol (ETH) PMID:23103169; null, homozygous diploid, competitive growth, synthetic complete medium (SC) PMID:23103169; 1 more
- BIL2: null, competitive growth, minimal medium, Relative fitness score: 1.008 PMID:18622397
- PAU17: null, competitive growth, minimal medium, Relative fitness score: 1.008 PMID:18622397
- YJR142W: null, competitive growth, minimal medium, Relative fitness score: 1.033 PMID:18622397
- GIS3: null, homozygous diploid, competitive growth, synthetic complete medium (SC) PMID:23103169
- MPA43: null, competitive growth, minimal medium, Relative fitness score: 1.002 PMID:18622397; null, homozygous diploid, competitive growth, synthetic complete medium (SC) PMID:23103169
- STE23: null, homozygous diploid, competitive growth, rich medium (YPD) w/6% ethanol (ETH) PMID:23103169
- RNR2: reduction of function, competitive growth, minimal medium, Relative fitness score: 1.001 PMID:18622397
- SRT1: null, homozygous diploid, competitive growth, glycerol medium (YPG) PMID:23103169
- FPS1: null, homozygous diploid, competitive growth, glycerol medium (YPG) PMID:23103169
- NRP1: null, homozygous diploid, competitive growth, glycerol medium (YPG) PMID:23103169; null, homozygous diploid, competitive growth, rich medium (YPD) w/6% ethanol (ETH) PMID:23103169; null, homozygous diploid, competitive growth, synthetic complete medium (SC) PMID:23103169
- YBR099C: null, homozygous diploid, competitive growth, synthetic oak exudate medium (OAK) PMID:23103169
- GAL7: null, homozygous diploid, competitive growth, rich medium (YPD) w/6% ethanol (ETH) PMID:23103169
- RRP43: reduction of function, competitive growth, minimal medium, Relative fitness score: 1.001 PMID:18622397
- FUN14: null, competitive growth, minimal medium, Relative fitness score: 1.009 PMID:18622397; null, homozygous diploid, competitive growth, synthetic complete medium (SC) PMID:23103169
- SLY41: null, competitive growth, minimal medium, Relative fitness score: 1.004 PMID:18622397
- RPG1: reduction of function, competitive growth, minimal medium, Relative fitness score: 1.008 PMID:18622397
- MLP1: null, homozygous diploid, competitive growth, glycerol medium (YPG) PMID:23103169; null, homozygous diploid, competitive growth, rich medium (YPD) w/6% ethanol (ETH) PMID:23103169; null, homozygous diploid, competitive growth, synthetic complete medium (SC) PMID:23103169
- LIF1 (Lif1p): null, competitive growth, minimal medium, Relative fitness score: 1.019 PMID:18622397
- MED6: reduction of function, competitive growth, minimal medium, Relative fitness score: 1.003 PMID:18622397
- SAP190: null, homozygous diploid, competitive growth, conditions that mimic Phase I of a batch fermentation (equiv PMID:24040173; null, homozygous diploid, competitive growth, conditions that mimic Phase II of a batch fermentation (equi PMID:24040173
- NVJ1: null, competitive growth, minimal medium, Relative fitness score: 1.012 PMID:18622397
- ECM13 (Ecm13p): null, homozygous diploid, competitive growth, rich medium (YPD) w/6% ethanol (ETH) PMID:23103169
- MDV1: null, competitive growth, minimal medium, Relative fitness score: 1.005 PMID:18622397
- YJR038C: null, competitive growth, minimal medium, Relative fitness score: 1.009 PMID:18622397
- YFL051C: null, competitive growth, minimal medium, Relative fitness score: 1.004 PMID:18622397
- RSN1: null, competitive growth, minimal medium, Relative fitness score: 1.002 PMID:18622397
- PXL1: null, competitive growth, minimal medium, Relative fitness score: 1.01 PMID:18622397
- SAL1: null, homozygous diploid, competitive growth, glycerol medium (YPG) PMID:23103169; null, homozygous diploid, competitive growth, rich medium (YPD) w/6% ethanol (ETH) PMID:23103169
- APC4: reduction of function, competitive growth, minimal medium, Relative fitness score: 1.007 PMID:18622397
- DCW1: null, homozygous diploid, competitive growth, synthetic oak exudate medium (OAK) PMID:23103169; null, homozygous diploid, competitive growth, conditions that mimic Phase I of a batch fermentation (equiv PMID:24040173
- EGH1 (hydrolase): null, competitive growth, minimal medium, Relative fitness score: 1.009 PMID:18622397
- YDR467C: null, competitive growth, minimal medium, Relative fitness score: 1.005 PMID:18622397
- MSP1: null, homozygous diploid, competitive growth, glycerol medium (YPG) PMID:23103169
- RGI2: null, competitive growth, minimal medium, Relative fitness score: 1.01 PMID:18622397; null, homozygous diploid, competitive growth, glycerol medium (YPG) PMID:23103169; null, homozygous diploid, competitive growth, rich medium (YPD) w/6% ethanol (ETH) PMID:23103169
- ALK1: null, homozygous diploid, competitive growth, glycerol medium (YPG) PMID:23103169
- DUG3: null, competitive growth, minimal medium, Relative fitness score: 1.001 PMID:18622397; null, homozygous diploid, competitive growth, glycerol medium (YPG) PMID:23103169
- YER067C-A: null, competitive growth, minimal medium, Relative fitness score: 1.004 PMID:18622397
- HRK1: null, homozygous diploid, competitive growth, synthetic oak exudate medium (OAK) PMID:23103169
- FMP46: null, competitive growth, minimal medium, Relative fitness score: 1.01 PMID:18622397
- DDP1: null, competitive growth, minimal medium, Relative fitness score: 1.018 PMID:18622397
- YDR521W: null, competitive growth, YPD PMID:23103169; null, homozygous diploid, competitive growth, glycerol medium (YPG) PMID:23103169; null, homozygous diploid, competitive growth, rich medium (YPD) w/6% ethanol (ETH) PMID:23103169
- YCT1: null, competitive growth, minimal medium, Relative fitness score: 1.001 PMID:18622397
- SPO73: null, competitive growth, minimal medium, Relative fitness score: 1.003 PMID:18622397
- STE13: null, competitive growth, minimal medium, Relative fitness score: 1.005 PMID:18622397
- DPI35 (Dpi35p): null, competitive growth, minimal medium, Relative fitness score: 1.017 PMID:18622397
- RNY1: null, homozygous diploid, competitive growth, glycerol medium (YPG) PMID:23103169; null, homozygous diploid, competitive growth, rich medium (YPD) w/6% ethanol (ETH) PMID:23103169; null, homozygous diploid, competitive growth, synthetic complete medium (SC) PMID:23103169
- RPL1A: null, competitive growth, minimal medium, Relative fitness score: 1.001 PMID:18622397
- FMP42: null, homozygous diploid, competitive growth, glycerol medium (YPG) PMID:23103169
- ICL1: null, competitive growth, minimal medium, Relative fitness score: 1.004 PMID:18622397
- MSO1: null, competitive growth, minimal medium, Relative fitness score: 1.007 PMID:18622397
- THI74: null, competitive growth, minimal medium, Relative fitness score: 1.005 PMID:18622397
- SDT1: null, competitive growth, minimal medium, Relative fitness score: 1.015 PMID:18622397
- YND1: null, competitive growth, minimal medium, Relative fitness score: 1.011 PMID:18622397; null, homozygous diploid, competitive growth, conditions that mimic Phase II of a batch fermentation (equi PMID:24040173
- TIP20 (Tip20p): reduction of function, competitive growth, minimal medium, Relative fitness score: 1.001 PMID:18622397
- MBB1 (Mbb1p): null, competitive growth, minimal medium, Relative fitness score: 1.044 PMID:18622397; null, homozygous diploid, competitive growth, glycerol medium (YPG) PMID:23103169
- TOK1: null, competitive growth, minimal medium, Relative fitness score: 1.002 PMID:18622397
- SPG5: null, homozygous diploid, competitive growth, glycerol medium (YPG) PMID:23103169; null, homozygous diploid, competitive growth, conditions that mimic Phase I of a batch fermentation (equiv PMID:24040173; null, homozygous diploid, competitive growth, conditions that mimic Phase II of a batch fermentation (equi PMID:24040173
- INA1: null, competitive growth, minimal medium, Relative fitness score: 1.015 PMID:18622397
- NUP2: null, competitive growth, minimal medium, Relative fitness score: 1.02 PMID:18622397; null, homozygous diploid, competitive growth, glycerol medium (YPG) PMID:23103169
- MRPL44: null, homozygous diploid, competitive growth, rich medium (YPD) w/6% ethanol (ETH) PMID:23103169
- YGL177W: null, competitive growth, minimal medium, Relative fitness score: 1.012 PMID:18622397
- YLL059C: null, competitive growth, minimal medium, Relative fitness score: 1.004 PMID:18622397
- CVM2: null, competitive growth, minimal medium, Relative fitness score: 1.001 PMID:18622397; null, homozygous diploid, competitive growth, glycerol medium (YPG) PMID:23103169; null, homozygous diploid, competitive growth, rich medium (YPD) w/6% ethanol (ETH) PMID:23103169
- CIN5: null, competitive growth, minimal medium, Relative fitness score: 1.015 PMID:18622397; null, homozygous diploid, competitive growth, glycerol medium (YPG) PMID:23103169; null, homozygous diploid, competitive growth, rich medium (YPD) w/6% ethanol (ETH) PMID:23103169; 2 more
- COA1: null, competitive growth, minimal medium, Relative fitness score: 1.007 PMID:18622397
- PCL2: null, competitive growth, minimal medium, Relative fitness score: 1.027 PMID:18622397
- IOC4: null, competitive growth, minimal medium, Relative fitness score: 1.004 PMID:18622397
- BUD3: null, homozygous diploid, competitive growth, glycerol medium (YPG) PMID:23103169
- BUD9: null, homozygous diploid, competitive growth, glycerol medium (YPG) PMID:23103169
- MXR2 (peptide-methionine (R)-S-oxide reductase): null, competitive growth, minimal medium, Relative fitness score: 1.023 PMID:18622397; null, homozygous diploid, competitive growth, glycerol medium (YPG) PMID:23103169; null, homozygous diploid, competitive growth, synthetic complete medium (SC) PMID:23103169
- IDS2: null, competitive growth, minimal medium, Relative fitness score: 1.012 PMID:18622397; null, homozygous diploid, competitive growth, glycerol medium (YPG) PMID:23103169
- YAP1802: null, homozygous diploid, competitive growth, rich medium (YPD) w/6% ethanol (ETH) PMID:23103169; null, homozygous diploid, competitive growth, synthetic complete medium (SC) PMID:23103169
- ILS1: reduction of function, competitive growth, minimal medium, Relative fitness score: 1.004 PMID:18622397
- AIR2: null, competitive growth, minimal medium, Relative fitness score: 1.015 PMID:18622397
- LPX2: null, competitive growth, minimal medium, Relative fitness score: 1.007 PMID:18622397
- REC8: null, competitive growth, minimal medium, Relative fitness score: 1.003 PMID:18622397
- YSP2: null, competitive growth, minimal medium, Relative fitness score: 1.001 PMID:18622397
- FET5: null, competitive growth, minimal medium, Relative fitness score: 1.002 PMID:18622397
- SAY1 (steryl deacetylase): null, competitive growth, minimal medium, Relative fitness score: 1.025 PMID:18622397
- YML053C: null, competitive growth, minimal medium, Relative fitness score: 1.014 PMID:18622397
- YKL123W: null, competitive growth, minimal medium, Relative fitness score: 1.001 PMID:18622397
- YAP7: null, competitive growth, minimal medium, Relative fitness score: 1.022 PMID:18622397
- CDC8: reduction of function, competitive growth, minimal medium, Relative fitness score: 1.002 PMID:18622397
- YMR173W-A: null, competitive growth, minimal medium, Relative fitness score: 1.003 PMID:18622397
- MTC1: null, homozygous diploid, competitive growth, glycerol medium (YPG) PMID:23103169
- TIM21: null, competitive growth, minimal medium, Relative fitness score: 1.013 PMID:18622397; null, homozygous diploid, competitive growth, glycerol medium (YPG) PMID:23103169
- PSP2: null, homozygous diploid, competitive growth, rich medium (YPD) w/6% ethanol (ETH) PMID:23103169
- PIG1: null, homozygous diploid, competitive growth, glycerol medium (YPG) PMID:23103169; null, homozygous diploid, competitive growth, synthetic complete medium (SC) PMID:23103169
- SNU71: reduction of function, competitive growth, minimal medium, Relative fitness score: 1.004 PMID:18622397
- PRM9: null, homozygous diploid, competitive growth, synthetic complete medium (SC) PMID:23103169
- NKP1: null, competitive growth, minimal medium, Relative fitness score: 1.003 PMID:18622397
- TCB2: null, homozygous diploid, competitive growth, glycerol medium (YPG) PMID:23103169
- DIG1: null, homozygous diploid, competitive growth, synthetic complete medium (SC) PMID:23103169
- AST2: null, competitive growth, minimal medium, Relative fitness score: 1.002 PMID:18622397; null, homozygous diploid, competitive growth, rich medium (YPD) w/6% ethanol (ETH) PMID:23103169; null, homozygous diploid, competitive growth, synthetic complete medium (SC) PMID:23103169
- IRC22: null, competitive growth, minimal medium, Relative fitness score: 1.003 PMID:18622397
- DFP1: null, homozygous diploid, competitive growth, synthetic complete medium (SC) PMID:23103169
- FAA1: null, competitive growth, minimal medium, Relative fitness score: 1.004 PMID:18622397; null, homozygous diploid, competitive growth, conditions that mimic Phase II of a batch fermentation (equi PMID:24040173
- YCR087W: null, homozygous diploid, competitive growth, conditions that mimic Phase I of a batch fermentation (equiv PMID:24040173
- FBP1: null, competitive growth, minimal medium, Relative fitness score: 1.003 PMID:18622397
- TPM2: null, competitive growth, minimal medium, Relative fitness score: 1.013 PMID:18622397
- TUL1: null, competitive growth, minimal medium, Relative fitness score: 1.001 PMID:18622397; null, homozygous diploid, competitive growth, rich medium (YPD) w/6% ethanol (ETH) PMID:23103169; null, homozygous diploid, competitive growth, synthetic complete medium (SC) PMID:23103169
- CYS4: null, homozygous diploid, competitive growth, conditions that mimic Phase II of a batch fermentation (equi PMID:24040173
- DPB3 (DNA polymerase epsilon noncatalytic subunit): null, homozygous diploid, competitive growth, glycerol medium (YPG) PMID:23103169
- BAT2: null, competitive growth, minimal medium, Relative fitness score: 1.012 PMID:18622397
- PPG1: null, competitive growth, minimal medium, Relative fitness score: 1.021 PMID:18622397
- UIP3: null, competitive growth, minimal medium, Relative fitness score: 1.001 PMID:18622397; null, homozygous diploid, competitive growth, synthetic complete medium (SC) PMID:23103169
- YPL257W: null, competitive growth, minimal medium, Relative fitness score: 1.001 PMID:18622397
- YOR170W: null, competitive growth, minimal medium, Relative fitness score: 1.033 PMID:18622397; null, homozygous diploid, competitive growth, rich medium (YPD) w/6% ethanol (ETH) PMID:23103169
- CIN10: null, competitive growth, minimal medium, Relative fitness score: 1.006 PMID:18622397
- RAS2: null, competitive growth, minimal medium, Relative fitness score: 1.044 PMID:18622397; null, homozygous diploid, competitive growth, glycerol medium (YPG) PMID:23103169; null, homozygous diploid, competitive growth, conditions that mimic Phase I of a batch fermentation (equiv PMID:24040173
- MSB2: null, competitive growth, minimal medium, Relative fitness score: 1.007 PMID:18622397
- IRC14: null, competitive growth, minimal medium, Relative fitness score: 1.024 PMID:18622397
- GCD10: reduction of function, competitive growth, minimal medium, Relative fitness score: 1.003 PMID:18622397
- YIL012W: null, competitive growth, minimal medium, Relative fitness score: 1.011 PMID:18622397
- EFM6: null, competitive growth, minimal medium, Relative fitness score: 1.014 PMID:18622397
- TRP3: null, homozygous diploid, competitive growth, conditions that mimic Phase I of a batch fermentation (equiv PMID:24040173
- ICS2: null, competitive growth, minimal medium, Relative fitness score: 1.001 PMID:18622397; null, homozygous diploid, competitive growth, synthetic oak exudate medium (OAK) PMID:23103169
- ECL1: null, homozygous diploid, competitive growth, glycerol medium (YPG) PMID:23103169
- EAF3: null, homozygous diploid, competitive growth, glycerol medium (YPG) PMID:23103169
- LST8: reduction of function, competitive growth, minimal medium, Relative fitness score: 1.009 PMID:18622397
- SNA3: null, competitive growth, minimal medium, Relative fitness score: 1.004 PMID:18622397; null, homozygous diploid, competitive growth, glycerol medium (YPG) PMID:23103169
- THO1: null, competitive growth, minimal medium, Relative fitness score: 1.003 PMID:18622397; null, homozygous diploid, competitive growth, rich medium (YPD) w/6% ethanol (ETH) PMID:23103169
- GIP4: null, homozygous diploid, competitive growth, synthetic complete medium (SC) PMID:23103169
- IKS1: null, homozygous diploid, competitive growth, glycerol medium (YPG) PMID:23103169
- NAM8: null, homozygous diploid, competitive growth, rich medium (YPD) w/6% ethanol (ETH) PMID:23103169
- GIP1: null, competitive growth, minimal medium, Relative fitness score: 1.018 PMID:18622397
- SYM1: null, competitive growth, minimal medium, Relative fitness score: 1.011 PMID:18622397
- RIX7: reduction of function, competitive growth, minimal medium, Relative fitness score: 1.001 PMID:18622397
- REV7: null, competitive growth, minimal medium, Relative fitness score: 1.031 PMID:18622397; null, homozygous diploid, competitive growth, glycerol medium (YPG) PMID:23103169
- MSA1: null, homozygous diploid, competitive growth, rich medium (YPD) w/6% ethanol (ETH) PMID:23103169; null, homozygous diploid, competitive growth, synthetic complete medium (SC) PMID:23103169
- SPR3: null, competitive growth, minimal medium, Relative fitness score: 1.019 PMID:18622397
- YFL015C: null, competitive growth, minimal medium, Relative fitness score: 1.003 PMID:18622397
- NHP6B: null, competitive growth, minimal medium, Relative fitness score: 1.003 PMID:18622397; null, homozygous diploid, competitive growth, synthetic complete medium (SC) PMID:23103169
- SEN54: reduction of function, competitive growth, minimal medium, Relative fitness score: 1.007 PMID:18622397
- NRG2: null, competitive growth, minimal medium, Relative fitness score: 1.011 PMID:18622397
- SLX9: null, homozygous diploid, competitive growth, glycerol medium (YPG) PMID:23103169
- FCY2: null, competitive growth, minimal medium, Relative fitness score: 1.001 PMID:18622397
- DCR2: null, homozygous diploid, competitive growth, glycerol medium (YPG) PMID:23103169; null, homozygous diploid, competitive growth, rich medium (YPD) w/6% ethanol (ETH) PMID:23103169; null, homozygous diploid, competitive growth, synthetic complete medium (SC) PMID:23103169
- ECM18: null, competitive growth, minimal medium, Relative fitness score: 1.004 PMID:18622397
- ILV6: null, competitive growth, minimal medium, Relative fitness score: 1.022 PMID:18622397; null, homozygous diploid, competitive growth, glycerol medium (YPG) PMID:23103169; null, homozygous diploid, competitive growth, synthetic complete medium (SC) PMID:23103169; 1 more
- PAP1: reduction of function, competitive growth, minimal medium, Relative fitness score: 1.010 PMID:18622397
- TDA11: null, competitive growth, minimal medium, Relative fitness score: 1.015 PMID:18622397
- YLR415C: null, competitive growth, minimal medium, Relative fitness score: 1.002 PMID:18622397
- YEL010W: null, competitive growth, minimal medium, Relative fitness score: 1.008 PMID:18622397
- QRI7: null, competitive growth, minimal medium, Relative fitness score: 1.003 PMID:18622397
- DUS1: null, homozygous diploid, competitive growth, synthetic complete medium (SC) PMID:23103169
- YSY6: null, homozygous diploid, competitive growth, rich medium (YPD) w/6% ethanol (ETH) PMID:23103169
- NAM9: reduction of function, competitive growth, minimal medium, Relative fitness score: 1.002 PMID:18622397
- VEL1: null, competitive growth, minimal medium, Relative fitness score: 1.003 PMID:18622397
- YMR027W: null, homozygous diploid, competitive growth, rich medium (YPD) w/6% ethanol (ETH) PMID:23103169
- SNT1: null, homozygous diploid, competitive growth, glycerol medium (YPG) PMID:23103169
- SET6: null, competitive growth, minimal medium, Relative fitness score: 1.008 PMID:18622397; null, homozygous diploid, competitive growth, glycerol medium (YPG) PMID:23103169
- YJU3: null, competitive growth, minimal medium, Relative fitness score: 1.004 PMID:18622397
- NCB2 (negative cofactor 2 transcription regulator complex subunit NCB2): reduction of function, competitive growth, minimal medium, Relative fitness score: 1.003 PMID:18622397
- VHC1: null, competitive growth, minimal medium, Relative fitness score: 1.002 PMID:18622397
- HEM12 (uroporphyrinogen decarboxylase HEM12): reduction of function, competitive growth, minimal medium, Relative fitness score: 1.001 PMID:18622397
- RSM28: null, homozygous diploid, competitive growth, synthetic complete medium (SC) PMID:23103169
- ATG9: null, competitive growth, minimal medium, Relative fitness score: 1.012 PMID:18622397
- DPC29: null, competitive growth, minimal medium, Relative fitness score: 1.001 PMID:18622397
- SET3: null, homozygous diploid, competitive growth, glycerol medium (YPG) PMID:23103169
- TUB2: reduction of function, competitive growth, minimal medium, Relative fitness score: 1.002 PMID:18622397
- YPL035C: null, competitive growth, minimal medium, Relative fitness score: 1.002 PMID:18622397
- LEM3: null, competitive growth, minimal medium, Relative fitness score: 1.032 PMID:18622397; null, homozygous diploid, competitive growth, rich medium (YPD) w/6% ethanol (ETH) PMID:23103169
- YKR015C: null, competitive growth, minimal medium, Relative fitness score: 1.01 PMID:18622397
- HTS1: reduction of function, competitive growth, minimal medium, Relative fitness score: 1.008 PMID:18622397
- ALT2: null, competitive growth, minimal medium, Relative fitness score: 1.003 PMID:18622397
- NRE1: null, competitive growth, minimal medium, Relative fitness score: 1.007 PMID:18622397
- BCK2 (Bck2p): null, homozygous diploid, competitive growth, rich medium (YPD) w/6% ethanol (ETH) PMID:23103169
- RCM1: null, homozygous diploid, competitive growth, glycerol medium (YPG) PMID:23103169
- YPQ2: null, competitive growth, minimal medium, Relative fitness score: 1.017 PMID:18622397
- FOL2: reduction of function, competitive growth, minimal medium, Relative fitness score: 1.006 PMID:18622397
- RRN9: reduction of function, competitive growth, minimal medium, Relative fitness score: 1.003 PMID:18622397
- PRC1: null, competitive growth, minimal medium, Relative fitness score: 1.002 PMID:18622397
- RCN1: null, competitive growth, minimal medium, Relative fitness score: 1.009 PMID:18622397
- NSG2: null, competitive growth, minimal medium, Relative fitness score: 1.041 PMID:18622397
- TPP1 (polynucleotide 3'-phosphatase): null, competitive growth, minimal medium, Relative fitness score: 1.032 PMID:18622397
- PUN1: null, competitive growth, minimal medium, Relative fitness score: 1.048 PMID:18622397; null, homozygous diploid, competitive growth, glycerol medium (YPG) PMID:23103169; null, homozygous diploid, competitive growth, rich medium (YPD) w/6% ethanol (ETH) PMID:23103169; 2 more
- RPS24B: null, homozygous diploid, competitive growth, glycerol medium (YPG) PMID:23103169
- NRG1: null, competitive growth, minimal medium, Relative fitness score: 1.026 PMID:18622397
- YOL013W-A: null, competitive growth, minimal medium, Relative fitness score: 1.044 PMID:18622397
- YDR340W: null, competitive growth, minimal medium, Relative fitness score: 1.001 PMID:18622397
- YBR053C: null, competitive growth, minimal medium, Relative fitness score: 1.005 PMID:18622397
- MIG2: null, competitive growth, minimal medium, Relative fitness score: 1.013 PMID:18622397
- SCW4: null, homozygous diploid, competitive growth, rich medium (YPD) w/6% ethanol (ETH) PMID:23103169
- RIM9 (Rim9p): null, competitive growth, YPD PMID:23103169; null, homozygous diploid, competitive growth, synthetic oak exudate medium (OAK) PMID:23103169
- BPH1: null, homozygous diploid, competitive growth, rich medium (YPD) w/6% ethanol (ETH) PMID:23103169; null, homozygous diploid, competitive growth, synthetic complete medium (SC) PMID:23103169; null, homozygous diploid, competitive growth, conditions that mimic Phase I of a batch fermentation (equiv PMID:24040173
- CAR1: null, competitive growth, minimal medium, Relative fitness score: 1.002 PMID:18622397
- ERC1: null, competitive growth, minimal medium, Relative fitness score: 1.004 PMID:18622397
- PDC6: null, homozygous diploid, competitive growth, glycerol medium (YPG) PMID:23103169
- YBR292C: null, homozygous diploid, competitive growth, synthetic complete medium (SC) PMID:23103169
- YBR137W: null, competitive growth, minimal medium, Relative fitness score: 1.005 PMID:18622397
- FRA1: null, competitive growth, minimal medium, Relative fitness score: 1.032 PMID:18622397
- YPL264C: null, competitive growth, minimal medium, Relative fitness score: 1.003 PMID:18622397
- SMC4: reduction of function, competitive growth, minimal medium, Relative fitness score: 1.006 PMID:18622397
- YIL060W: null, competitive growth, minimal medium, Relative fitness score: 1.009 PMID:18622397
- RPS4B: null, homozygous diploid, competitive growth, conditions that mimic Phase II of a batch fermentation (equi PMID:24040173
- FMP52 (Fmp52p): null, competitive growth, minimal medium, Relative fitness score: 1.003 PMID:18622397

Child terms with annotated genes: competitive fitness: increased (ethanol) (635)
